Organism: Homo sapiens
Source: miEAA, NPInter mature

microRNAs (8):
hsa-miR-3125, hsa-miR-186-3p, hsa-miR-505-3p, hsa-miR-4283, hsa-miR-3151-5p, hsa-miR-4271, hsa-miR-302b-3p, hsa-miR-3185

microRNA set: TK1
